NE 52-QQ57
Homo sapiens, Probes & Drugs

Targets (6):
- HTR3A (5-hydroxytryptamine receptor 3A): biochemical pActivity 6.44
- OPRM1 (opioid receptor mu 1): biochemical pActivity 5.11
- TMEM97 (transmembrane protein 97): biochemical pActivity 6.31
- KCNH2 (potassium voltage-gated channel subfamily H member 2): cellular pActivity 4.72
- SIGMAR1 (sigma receptor chaperone 1): biochemical pActivity 5.7
- GPR4 (G protein-coupled receptor 4): antagonist; biochemical pActivity 7.15; cellular pActivity 7.16
